# PD227878

Organism: Homo sapiens
Source: Probes & Drugs

Targets (5):
- AMPC: biochemical pActivity 5.35
- HPGD (15-hydroxyprostaglandin dehydrogenase): biochemical pActivity 4.75
- LEF: biochemical pActivity 4.9
- RORC (RAR related orphan receptor C): biochemical pActivity 4.72
- TP53 (tumor protein p53): biochemical pActivity 4.7
